Relations of Homo sapiens RWDD4 in curated interaction databases, through Pathway Commons

RWDD4 interacts with AHR (BioGRID) [PMID 33961781]; BRCA1 (BioGRID) [PMID 22990118]; BTF3 (BioGRID) [PMID 22939629]; CUL3 (BioGRID) [PMID 35563538]; CUL4B (IntAct/BioGRID) [PMID 21145461]; CUL5 (IntAct/BioGRID) [PMID 21145461]; DDX39A (BioGRID) [PMID 32393512]; ELAVL1 (BioGRID) [PMID 19322201]; FBXO7 (BioGRID) [PMID 27503909]; FCGRT (BioGRID) [PMID 33961781]; HEXB (IntAct) [PMID 32814053]; KCTD17 (IntAct/BioGRID/HPRD) [PMID 16189514]; MOB3C (BioGRID) [PMID 33961781]; PACSIN1 (BioGRID) [PMID 33961781]; PRKD2 (BioGRID) [PMID 30652415]; UBE2O (BioGRID) [PMID 33961781]; XPO1 (BioGRID) [PMID 26673895]; ZBTB2 (BioGRID) [PMID 33961781]; ZNF330 (IntAct/BioGRID) [PMID 28514442, 32296183, 33961781].